SCARNA10 (Homo sapiens): relations recorded in curated interaction databases

SCARNA10 interacts with SIRT7 (BioGRID) [PMID 26867678].